# lipid catabolic process

Organism: Mus musculus
Source: Gene Ontology annotations
Aspect: biological process
Evidence codes: IBA biological aspect of ancestor; IC inferred by curator; IDA direct assay; IEA electronic annotation; IMP mutant phenotype; ISO sequence orthology; ISS sequence or structural similarity; NAS non-traceable author statement

The chemical reactions and pathways resulting in the breakdown of lipids, compounds soluble in an organic solvent but not, or sparingly, in an aqueous solvent.

Genes annotated directly (34):
- Flvcr2 (feline leukemia virus subgroup C cellular receptor 2): acts upstream of or within, ISS PMID:39300060
- Zpbp2 (zona pellucida binding protein 2): acts upstream of or within, IMP (occurs in liver) PMID:29536159; IMP (occurs in spleen) PMID:29536159; IMP (occurs in plasma) PMID:29536159; IMP (occurs in female organism) PMID:29536159
- Pnpla2 (patatin-like phospholipase domain containing 2): acts upstream of or within, IMP PMID:26427354 | involved in, IEA
- Apol6 (apolipoprotein L 6): acts upstream of or within, IDA PMID:38167864; IMP PMID:38167864
- Plin1 (perilipin 1): acts upstream of or within, IMP PMID:11371650 | involved in, IBA
- Hint2 (histidine triad nucleotide binding protein 2): acts upstream of or within, IMP PMID:26767982
- Pla1a (phospholipase A1 member A): involved in, IBA
- Bglap2 (bone gamma-carboxyglutamate protein 2): acts upstream of or within, IMP (occurs in adipocyte) PMID:17693256
- Sirt2 (sirtuin 2): involved in, IMP PMID:19037106
- Lipe (lipase E, hormone sensitive type): involved in, IDA PMID:15878856; IEA
- Sco1 (SCO1 cytochrome c oxidase assembly protein): acts upstream of or within, IMP PMID:36261001
- Lipi (lipase I): involved in, IBA; IEA; ISO
- Cyp1b1 (cytochrome P450, family 1, subfamily b, polypeptide 1): involved in, IMP PMID:19005183; IMP PMID:23979599
- Ppt1 (palmitoyl-protein thioesterase 1): involved in, ISS; ISO
- Abhd15 (abhydrolase domain containing 15): involved in, IMP PMID:24236098
- Blvrb (biliverdin reductase B): acts upstream of or within, IMP (part of response to 5-fluorouracil; occurs in hematopoietic cell) PMID:33359909
- Plaat3 (phospholipase A and acyltransferase 3): involved in, IMP PMID:19136964
- Mgst2 (microsomal glutathione S-transferase 2): involved in, IEA; ISO
- Naglu (alpha-N-acetylglucosaminidase (Sanfilippo disease IIIB)): acts upstream of or within, IMP PMID:19409882
- Cp (ceruloplasmin): acts upstream of or within, IMP (occurs in liver) PMID:36261001
- Pla2g1b (phospholipase A2, group IB, pancreas): involved in, IEA; ISO
- Apoa4 (apolipoprotein A-IV): involved in, IEA; ISO
- Smpdl3b (sphingomyelin phosphodiesterase, acid-like 3B): involved in, IMP PMID:26095358
- Acadl (acyl-Coenzyme A dehydrogenase, long-chain): involved in, IMP PMID:9861014
- Ces1d (carboxylesterase 1D): acts upstream of or within, IDA PMID:11470237 | involved in, NAS PMID:15220344
- Apob (apolipoprotein B): acts upstream of or within, IMP PMID:16455790
- Fabp1 (fatty acid binding protein 1, liver): acts upstream of or within, IMP (part of response to alcohol) PMID:23359610
- Ins2 (insulin II): acts upstream of or within, IDA PMID:12805218
- Irs1 (insulin receptor substrate 1): acts upstream of or within, IMP PMID:11375348
- Adora1 (adenosine A1 receptor): involved in, ISO; IEA
- Lpl (lipoprotein lipase): involved in, ISO; IEA
- Tbl1xr1 (Tbl1x/y related 1): acts upstream of or within, IMP PMID:23499424
- Liph (lipase H): involved in, IBA; IEA; ISO
- Pla2g12a (phospholipase A2, group XIIA): acts upstream of or within, IC PMID:11278438 | involved in, IEA

Genes annotated directly: involved in, IEA (20):
- Lrcol1 (leucine rich colipase-like 1)
- Nudt19 (nudix hydrolase 19)
- Plcb2 (phospholipase C, beta 2)
- Plcb4 (phospholipase C, beta 4)
- Pnpla3 (patatin-like phospholipase domain containing 3)
- Clps (colipase, pancreatic)
- Pnpla1 (patatin-like phospholipase domain containing 1)
- Clpsl2 (colipase-like 2)
- Plcb3 (phospholipase C, beta 3)
- Pnpla5 (patatin-like phospholipase domain containing 5)
- Pla2g2d (phospholipase A2, group IID)
- Plcd1 (phospholipase C, delta 1)
- Pla2g12b (phospholipase A2, group XIIB)
- Pla2g5 (phospholipase A2, group V)
- Pla2g10 (phospholipase A2, group X)
- Pla2g2e (phospholipase A2, group IIE)
- Oc90 (otoconin 90)
- Plcb1 (phospholipase C, beta 1)
- Pla2g2c (phospholipase A2, group IIC)
- Pla2g2f (phospholipase A2, group IIF)

Further genes annotated to more specific terms (226):
Hpgd, Pla2g6, Cyp4a29, Oxct2a, Acadvl, Echdc2, Smpd2, Sesn2, Pnlip, Eci1, Plpp6, Cyp1a2, Psap, Srd5a1, Apoc3, Amacr, Gla, Ehhadh, Glb1, Acox3, Cyp4a14, Cel, Sult1e1, Acadm, Acad12,
Cps1, Abhd3, Spp1, Pnliprp2, Cpt1b, Cyp4f14, Pnliprp1, Acat1, Hadh, Etfdh, Cpt2, Adtrp, Mmut, Inpp5f, Eci2, Oxct2b, Naga, Sgpl1, Slc27a4, Hsd17b10, Pld1, Cyp39a1, Apoa2, Bco1, Lypla2,
Aig1, Bdh2, Ces1f, Pla2g4b, Ppard, Cyp4a12a, Fitm2, Auh, Neu2, Smpd5, Acot2, Abhd2, Smpd3, Cpt1a, Adhfe1, Acer2, Acot7, Akr1c18, Hacl1, Lpin2, Abhd12b, Ddhd2, Acer3, Pla2g4f, Abcd3,
Abhd16b, Gpcpd1, Abhd6, Gdpd1, Cyp27a1, Hadhb, Lipc, Cyp4a32, Scarb1, Pld2, Crat, Galc, Abcd1, Cyp4a10, Ces1b, Decr2, Bco2, Fgf23, Abhd12, Akr1d1, Cbr1b, Vps54, Cyp2w1, Cyp4f40, Neu1,
Ces1a, Cyp26b1, Pla2g7, Hao1, Aoah, Cyp1a1, Akr1c14, Srd5a3, Hexa, Dgkd, Prdx6b, Angptl3, Etfa, Pemt, Gdpd3, Ces1c, Pex5, Asah1, Acox1, Plb1, Dagla, Hsd3b7, Cyp7a1, Plcg2, Pla2g4c,
Cyp27b1, Hsd17b4, Plcg1, Oxct1, Mgll, Acot8, Nudt7, Pla2g4d, Mtln, Cbr1, Ptgr1, Pccb, Aldh1l2, Eci3, Ywhah, Hsd17b6, Etnppl, Smpd1, Arsa, Hacl2, Slc25a17, Ivd, Cyp4a30b, Adipoq, Acad10,
Scp2, Etfb, Smpd4, Ces1g, Lipg, Acsbg2, Ech1, Hexb, Hsd11b1, Apoa5, Acaa1b, Ugt1a7c, Gba1, Pex7, Dpep1, Pex13, Asah2, Hsd17b11, Lep, Dpep2, Pla2g15, Aadac, Fabp4, Acad11, Cyp4f18,
Pex2, Cyp24a1, Cyp19a1, Neu4, Acer1, Acads, Slc27a2, Lpin1, Echdc1, Gm2a, Abhd16a, Cyp26c1, Pla2g4e, Cyp4f15, Gpihbp1, Enpp2, Srd5a2, Decr1, Gcdh, Acox2, Nudt8, Faah, Echs1, Synj1, Pnpla8,
Phyh, Cyp46a1, Cyp4a12b, Acaa2, Daglb, Bscl2, Acaa1a, Abcd4, Hadha, Cyp26a1, Acoxl, Ppara, Gba2, Lct, Neu3, Prdx6, Pnpla7, Ces1e, Apoe, Cyp4a31, Ces1h, Lpin3, Pla2g4a, Enpp7, Crot,
Abcd2

Identifier: GO:0016042
Synonyms: lipid breakdown; lipid catabolism; lipid degradation; lipolysis
Parent terms: is a lipid metabolic process; is a catabolic process
Child terms with annotated genes: steroid catabolic process (28); isoprenoid catabolic process (9); fatty acid catabolic process (99); lipopolysaccharide catabolic process (1); phospholipid catabolic process (51); glycolipid catabolic process (17); sphingolipid catabolic process (32); intestinal lipid catabolic process (1); glycerolipid catabolic process (60); cytosolic lipolysis (2); fatty acid derivative catabolic process (33)
